Organism: Homo sapiens
Source: Rat Genome Database disease ontology annotations
Evidence codes: IAGP association of genotype and phenotype

Genes annotated directly (1):
- XYLT2 (xylosyltransferase 2): IAGP from ClinVar; IAGP from OMIM; IAGP from ClinVar PMID:25741868; 2 more

Disease: Spondyloocular Syndrome, Autosomal Recessive
Identifier: DOID:9005347
Synonyms: spondylo-ocular syndrome
Parent terms: is a osteochondrodysplasia; is a retinal detachment; is a cataract; is a Hereditary Eye Diseases; is a Craniofacial Abnormalities
